Organism: Gallus gallus
Source: Gene Ontology annotations
Aspect: biological process
Evidence codes: IBA biological aspect of ancestor

Genes annotated directly (2):
- MBTPS2 (membrane bound transcription factor peptidase, site 2): involved in, IBA
- SIGMAR1 (sigma non-opioid intracellular receptor 1): involved in, IBA

Further genes annotated to more specific terms (45):
- BCL2L1 (BCL2 like 1)
- USP19 (ubiquitin specific peptidase 19)
- SIK2 (salt inducible kinase 2)
- STUB1 (STIP1 homology and U-box containing protein 1)
- EIF2AK3 (eukaryotic translation initiation factor 2 alpha kinase 3)
- CREB3L4 (cAMP responsive element binding protein 3 like 4)
- ERN1
- LOC107050103 (E3 ubiquitin-protein ligase synoviolin-like)
- FICD (FIC domain containing)
- PARK2 (parkin RBR E3 ubiquitin protein ligase)
- PIK3R1 (phosphoinositide-3-kinase regulatory subunit 1)
- HSPA5 (heat shock 70kDa protein 5 (glucose-regulated protein, 78kDa))
- CLU (clusterin)
- TMEM259 (transmembrane protein 259)
- PARK7 (Parkinsonism associated deglycase)
- UFL1 (UFM1 specific ligase 1)
- ATAD3B (ATPase family, AAA domain containing 3B)
- COPS5 (COP9 signalosome subunit 5)
- SIRT1 (sirtuin 1)
- AGR2 (anterior gradient 2, protein disulphide isomerase family member)
- USP13 (ubiquitin specific peptidase 13)
- WFS1 (wolframin ER transmembrane glycoprotein)
- AKT3 (AKT serine/threonine kinase 3)
- OPA1 (OPA1, mitochondrial dynamin like GTPase)
- LPCAT3 (lysophosphatidylcholine acyltransferase 3)
- ATF6B (activating transcription factor 6 beta)
- NR1H3 (nuclear receptor subfamily 1 group H member 3)
- UBXN2A (UBX domain protein 2A)
- LRRK2 (leucine rich repeat kinase 2)
- LOC101750560 (uncharacterized LOC101750560)
- HERPUD1 (homocysteine inducible ER protein with ubiquitin like domain 1)
- SHISA5 (shisa family member 5)
- RNFT1 (ring finger protein, transmembrane 1)
- ATXN3 (ataxin 3)
- UBQLN1 (ubiquilin 1)
- A0A8V1A7Z6
- DDRGK1 (DDRGK domain containing 1)
- RNFT2 (ring finger protein, transmembrane 2)
- CAV1 (caveolin 1)
- ERP29
- PTPN1 (protein tyrosine phosphatase non-receptor type 1)
- USP25 (ubiquitin specific peptidase 25)
- AQP11 (aquaporin 11)
- NCK1 (NCK adaptor protein 1)
- USP14 (ubiquitin specific peptidase 14)

GO term: regulation of response to endoplasmic reticulum stress
Any process that modulates the frequency, rate or extent of response to endoplasmic reticulum stress.
Identifier: GO:1905897
Synonyms: regulation of cellular response to endoplasmic reticulum stress; regulation of ER stress response; regulation of response to ER stress
Parent terms: is a regulation of cellular response to stress
Regulates: regulates response to endoplasmic reticulum stress
Child terms with annotated genes: regulation of endoplasmic reticulum unfolded protein response (16); regulation of endoplasmic reticulum stress-induced intrinsic apoptotic signaling pathway (15); negative regulation of response to endoplasmic reticulum stress (25); regulation of ERAD pathway (15); positive regulation of response to endoplasmic reticulum stress (17)
